post-embryonic eye morphogenesis
Macaca mulatta, Gene Ontology annotations

The process, occurring after embryonic development, by which the anatomical structures of the eye are generated and organized. The eye is the organ of sight.

Identifier: GO:0048050
Parent terms: is a eye morphogenesis
Aspect: biological process
Evidence codes: IEA electronic annotation

Genes annotated directly (3):
- EFEMP1 (EGF containing fibulin extracellular matrix protein 1): involved in, IEA
- FBN1 (fibrillin 1): involved in, IEA
- MFAP2 (microfibril associated protein 2): involved in, IEA
